# detection of tumor cell

Organism: Macaca mulatta
Source: Gene Ontology annotations
Aspect: biological process
Evidence codes: IBA biological aspect of ancestor; IEA electronic annotation

The series of events in which a stimulus from a tumor cell is received and converted into a molecular signal.

Genes annotated directly (1):
- CRTAM (cytotoxic and regulatory T cell molecule): involved in, IBA; IEA

Identifier: GO:0002355
Parent terms: is a response to tumor cell; is a detection of biotic stimulus
